SP110 (Homo sapiens): relations recorded in curated interaction databases

SP110 interacts with ACTL8 (BioGRID) [PMID 31753913]; AFF4 (BioGRID) [PMID 31753913]; ANAPC10 (BioGRID) [PMID 31753913]; ANKRD52 (BioGRID) [PMID 31753913]; ANKS3 (BioGRID) [PMID 31753913]; ANXA7 (IntAct/BioGRID) [PMID 21900206]; AP3S1 (BioGRID) [PMID 31753913]; APBA2 (BioGRID) [PMID 31753913]; ARK2N (IntAct/BioGRID) [PMID 24981860, 31753913]; ATF2 (BIND) [PMID 15546613]; AURKA (BioGRID) [PMID 32989298]; BACH2 (BioGRID) [PMID 31753913]; BAG2 (BioGRID) [PMID 31753913]; BCR (BioGRID) [PMID 31753913]; BEND3 (BioGRID) [PMID 31753913]; BRD4 (BioGRID) [PMID 31753913]; BRD8 (BioGRID) [PMID 31753913]; BRPF3 (BioGRID) [PMID 31753913]; C5orf22 (BioGRID) [PMID 31753913]; CBX1 (BioGRID) [PMID 31753913]; CBX3 (BioGRID) [PMID 31753913]; CBX5 (BioGRID) [PMID 31753913]; CDC23 (BioGRID) [PMID 31753913]; CDH15 (BioGRID) [PMID 31753913]; CDKN1A (IntAct/BioGRID) [PMID 21900206].
SP110 interacts with CEBPA (BioGRID) [PMID 18239623]; CENPB (BioGRID) [PMID 31753913]; CEP43 (IntAct/BioGRID) [PMID 26496610]; CLSPN (BioGRID) [PMID 31753913]; CSNK2A2 (IntAct/BioGRID) [PMID 24981860, 31753913]; CSNK2B (IntAct/BioGRID) [PMID 24981860]; CTNNB1 (BIND) [PMID 15735679]; CUL7 (BioGRID) [PMID 31753913]; DAP3 (BioGRID) [PMID 31753913]; DCAF1 (BioGRID) [PMID 31753913]; DCAF16 (BioGRID) [PMID 31753913]; DCAF5 (BioGRID) [PMID 31753913]; DHPS (BioGRID) [PMID 31753913]; DNASE2B (BioGRID) [PMID 31753913]; E2F1 (BIND) [PMID 11799067, 15619620]; E2F3 (BIND) [PMID 11799067]; E2F4 (BIND) [PMID 11799067, 15525513, 15782160]; EAF1 (BioGRID) [PMID 31753913]; ELL3 (BioGRID) [PMID 31753913]; ERCC6 (BioGRID) [PMID 31753913]; ESR1 (BIND) [PMID 15345050]; ESR2 (BioGRID) [PMID 29509190]; FGB (BioGRID) [PMID 31753913]; FLI1 (BIND) [PMID 16007217]; FOXO3 (BIND) [PMID 15688014].
SP110 interacts with GADD45GIP1 (BioGRID) [PMID 31753913]; GINS3 (BioGRID) [PMID 31753913]; GNL3 (BioGRID) [PMID 31753913]; GTPBP4 (BioGRID) [PMID 31753913]; H4C1 (BioGRID) [PMID 30804502]; H4C11 (BioGRID) [PMID 30804502]; H4C12 (BioGRID) [PMID 30804502]; H4C13 (BioGRID) [PMID 30804502]; H4C14 (BioGRID) [PMID 30804502]; H4C15 (BioGRID) [PMID 30804502]; H4C16 (BioGRID) [PMID 30804502]; H4C2 (BioGRID) [PMID 30804502]; H4C3 (BioGRID) [PMID 30804502]; H4C4 (BioGRID) [PMID 30804502]; H4C5 (BioGRID) [PMID 30804502]; H4C6 (BioGRID) [PMID 30804502]; H4C8 (BioGRID) [PMID 30804502]; H4C9 (BioGRID) [PMID 30804502]; HIF1A (BIND) [PMID 15780936]; HPN (BioGRID) [PMID 31753913]; HRES1 (BioGRID) [PMID 31753913]; HTRA1 (BioGRID) [PMID 31753913]; JUN (BIND) [PMID 15546613]; KAT7 (BioGRID) [PMID 31753913]; KIF22 (IntAct/BioGRID) [PMID 26496610].
SP110 interacts with KLHL21 (BioGRID) [PMID 31753913]; KNL1 (BioGRID) [PMID 31753913]; KPNA6 (IntAct/BioGRID) [PMID 24981860]; KPNB1 (IntAct/BioGRID) [PMID 26496610]; L1TD1 (BioGRID) [PMID 31753913]; LRP4 (BioGRID) [PMID 31753913]; LSG1 (BioGRID) [PMID 31753913]; MBD1 (BIND) [PMID 14633992]; MBD2 (BIND) [PMID 14633992]; MBD3 (BIND) [PMID 14633992]; MCC (BioGRID) [PMID 31753913]; MECP2 (BIND) [PMID 14633992]; MLKL (BioGRID) [PMID 31753913]; MLLT1 (BioGRID) [PMID 31753913]; MTHFR (IntAct/BioGRID) [PMID 24981860, 31753913]; MYC (BIND) [PMID 15780936]; NAF1 (BioGRID) [PMID 31753913]; NAP1L2 (IntAct/BioGRID) [PMID 20211142]; NCKAP5L (BioGRID) [PMID 31753913]; NDUFV2 (IntAct/BioGRID/HPRD) [PMID 16169070]; NPM1 (BioGRID) [PMID 31753913]; NPM3 (BioGRID) [PMID 31753913]; OAS3 (BioGRID) [PMID 31753913]; OSBPL3 (BioGRID) [PMID 31753913]; OSGEP (IntAct/BioGRID) [PMID 21900206].
SP110 interacts with PCM1 (BioGRID) [PMID 31753913]; PDCL (BioGRID) [PMID 31753913]; PHF5A (BioGRID) [PMID 31753913]; PJA2 (BioGRID) [PMID 31753913]; PNMA2 (BioGRID) [PMID 31753913]; POLR2A (BIND) [PMID 15899964]; POLR2E (BioGRID) [PMID 31753913]; PPM1G (IntAct/BioGRID) [PMID 24981860]; PPP1CA (IntAct/BioGRID) [PMID 24981860]; PPP1R12A (IntAct/BioGRID) [PMID 24981860, 31753913]; PPP2R5A (BioGRID) [PMID 31753913]; PTCD3 (BioGRID) [PMID 31753913]; RAD18 (BioGRID) [PMID 31753913]; RARA (BioGRID) [PMID 31753913]; RBL2 (BIND) [PMID 15525513]; RCOR2 (BioGRID) [PMID 31753913]; RET (BioGRID) [PMID 31753913]; RMDN3 (BioGRID) [PMID 31753913]; RNH1 (IntAct/BioGRID) [PMID 24981860]; RPP38 (BioGRID) [PMID 31753913]; RUNX3 (IntAct/BioGRID) [PMID 20211142]; SENP7 (BioGRID) [PMID 31753913]; SET (BioGRID) [PMID 31753913]; SETD2 (BioGRID) [PMID 31753913]; SETDB2 (BioGRID) [PMID 31753913].
SP110 interacts with SETSIP (BioGRID) [PMID 31753913]; SH3BP2 (BioGRID) [PMID 31753913]; SIRT1 (IntAct/BioGRID) [PMID 24981860, 31753913]; SLC40A1 (BioGRID) [PMID 31753913]; SLC51A (BioGRID) [PMID 26496610]; SMN1 (IntAct/BioGRID) [PMID 21900206]; SMN2 (IntAct/BioGRID) [PMID 21900206]; SORL1 (BioGRID) [PMID 31753913]; SP1 (BIND) [PMID 15780936]; SPATC1L (BioGRID) [PMID 31753913]; STUB1 (IntAct/BioGRID) [PMID 24981860, 31753913]; SUPT4H1 (BioGRID) [PMID 31753913]; TAF1 (BIND/BioGRID) [PMID 15899964, 15988478, 31753913]; TCHH (BioGRID) [PMID 31753913]; THOC1 (IntAct/BioGRID) [PMID 26496610]; TK1 (IntAct/BioGRID) [PMID 21900206]; TNFSF13B (BioGRID) [PMID 31753913]; TP53 (BIND/BioGRID) [PMID 15780936, 16009130, 31753913]; TP53BP1 (IntAct/BioGRID) [PMID 29656893]; TSC22D1 (IntAct/BioGRID) [PMID 21900206]; TTR (IntAct/BioGRID) [PMID 21900206]; UBE2O (IntAct/BioGRID) [PMID 24981860, 34921745]; UBE2R2 (BioGRID) [PMID 31753913]; UBL3 (BioGRID) [PMID 35411049]; USP7 (BioGRID) [PMID 25925205].
SP110 interacts with UTP25 (BioGRID) [PMID 31753913]; VAV1 (BioGRID) [PMID 31753913]; VIRMA (BioGRID) [PMID 29507755]; ZSCAN26 (IntAct/BioGRID) [PMID 26496610]; ZSCAN9 (IntAct/BioGRID) [PMID 20211142]; ZSWIM8 (BioGRID) [PMID 31753913].